# Stage 0 Breast Cancer AJCC v6 and v7

Organism: Homo sapiens
Source: DisGeNET, all sources
Class: Neoplastic Process

Score below 0.1, mostly text-mined (41):
- BRCA1 (BRCA1 DNA repair associated)
- ERBB2 (erb-b2 receptor tyrosine kinase 2)
- BRCA2 (BRCA2 DNA repair associated)
- ACVR2A (activin A receptor type 2A)
- AKT1 (AKT serine/threonine kinase 1)
- AKR1B1 (aldo-keto reductase family 1 member B)
- CLDN4 (claudin 4)
- CTNNA1 (catenin alpha 1)
- CTNNB1 (catenin beta 1)
- EGFR (epidermal growth factor receptor)
- ESR1 (estrogen receptor 1)
- F9 (coagulation factor IX)
- FDXR (ferredoxin reductase)
- FGFR2 (fibroblast growth factor receptor 2)
- CXCR3 (C-X-C motif chemokine receptor 3)
- IGF1 (insulin like growth factor 1)
- CXCL10 (C-X-C motif chemokine ligand 10)
- INSR (insulin receptor)
- INSRR (insulin receptor related receptor)
- MKI67 (marker of proliferation Ki-67)
- MMP1 (matrix metallopeptidase 1)
- MSMB (microseminoprotein beta)
- MST1 (macrophage stimulating 1)
- TAS2R38 (taste 2 receptor member 38)
- PTCH1 (patched 1)
- RET (ret proto-oncogene)
- SNAI2 (snail family transcriptional repressor 2)
- SSR1 (signal sequence receptor subunit 1)
- TGFB1 (transforming growth factor beta 1)
- TP53 (tumor protein p53)
- TWIST1 (twist family bHLH transcription factor 1)
- VEGFA (vascular endothelial growth factor A)
- CCDC6 (coiled-coil domain containing 6)
- MAST2 (microtubule associated serine/threonine kinase 2)
- TOX3 (TOX high mobility group box family member 3)
- MARCHF1 (membrane associated ring-CH-type finger 1)
- MIB1 (MIB E3 ubiquitin protein ligase 1)
- TMPRSS13 (transmembrane serine protease 13)
- LMLN (leishmanolysin like peptidase)
- LYPD4 (LY6/PLAUR domain containing 4)
- CDKN2B-AS1 (CDKN2B and CDKN2A antisense cis and trans regulatory RNA 1)

UMLS: C4520821
